Organism: Homo sapiens
Source: Enrichr library Rummagene signatures
Set type: gene sets mined from supplementary tables of open-access papers
Resource: https://rummagene.com/

Labelled up (312):
SSH3, GBP1, EPHA6, LRRIQ3, PPP1R10, RXFP1, RAB40AL, CCDC169-SOHLH2, ICA1, CFHR2, SAMD12, ANKFN1, PTK6, SLC9A2, OR2H2, ZFR2, AMH, MMP3, PHLDA1, USP51, SECTM1, RYR3, CLDN4, ENPP1, CTSO,
GSTA5, FOXD4L6, IRS1, RHOH, SLC25A34, RGS7, SLFN5, GUCY1A1, CFH, GASK1B, PDLIM3, DMD, CLDN16, SLFNL1, TMEM130, LMO7, FMN2, ZBTB18, ALPK1, SPRY2, LCP1, GSTA1, ZBTB32, CEND1, TRDN,
GBP3, DCDC2, ADAM23, SERPINB8, GLIPR1, FAM110C, IGFBP2, DDR2, BRINP3, FGF1, DOK6, EDIL3, TRPM6, OR10AD1, MOK, GABRG1, RPS6KA6, FOXD4L4, TLR6, GSTA3, NANOGP8, FOXP1, AKAP6, ANO3, ASB5,
MOXD1, ARHGAP42, MLLT3, TXNRD3, RDH5, PCLO, SERPINE1, COL24A1, ZFP2, DCHS1, PCDH18, KLF5, LRRC8C, FOXD4, WT1, AOC3, PLXDC2, ARAP2, H3C14, GSTA2, ZSWIM3, H3C13, PRKCA, KLF12, TMEM8B,
CAPS2, TMEM47, NAALAD2, NUTM1, ELL2, SPDYE4, NPW, THSD1, DOCK10, FOXD4L1, CYP4F11, CCN2, SYNPO2, DGKB, PDGFC, KCNMB3, EPS8, CFAP58, ABCC2, PFKFB1, RAB40B, CEACAM19, LAMB1, CATSPERE, IFNE,
CA13, LIMS1, H2BC18, CDYL2, BDNF, TMPRSS6, CCL27, CALHM4, BEND4, ATRNL1, DLGAP1, HECW2, UFSP1, MAGI2, POSTN, IMPG2, ACRBP, HSF4, MYH15, ENAM, RGS3, BEND6, MEFV, ADM2, ZNF804A,
CLCN4, GRIK5, YJEFN3, CYP4F2, NIPAL4, CORIN, SEL1L3, ETFBKMT, GAPDHS, INPP4B, CLCF1, IFIT1B, RFTN1, MMP12, ZNF169, ANK2, NMU, ACTG2, TCF4, FOXD4L5, DNAAF1, LIPA, PMFBP1, DST, FMN1,
NANOG, VCAN, BRICD5, UST, TSPAN5, CCDC181, SEMA3C, GPR65, SYNE1, NANOGP1, REM2, SOHLH2, NRIP1, CNN1, CDH10, MUC15, NPAS3, RAD9B, CPED1, BEST1, PLAT, ESRP1, SPOCD1, KLHL4, H1-5,
EGR3, LIFR, DUOX1, RNF217, ZMAT1, ADGRF5, MTUS1, PTPRG, SKAP1, TLR1, DACH2, SRPX, MYBPC2, IFIT1, BCAT1, TRIM59, GBP2, ENO4, FRMD4B, MUSK, MCTP1, NKPD1, CILP2, DOCK3, RNF150,
ARHGAP9, H2BC13, TGM1, SPATS2L, MYO1B, BCHE, HSPA1L, MARK1, TREX1, SVEP1, KCNT2, GALNT3, FPR3, PRKCH, STARD13, RORB, GLI3, PRKG1, CDK6, EFEMP1, ACVR1C, MAML2, CRABP2, CDC50B, RAB40A,
H2AC7, FOXD4L3, NEDD4L, SUN3, SPATC1, TBC1D9, RUNX1, EFCAB3, MBNL3, DNAH3, PBDC1, CD160, ETS1, FPR2, CFHR1, KRT222, SDSL, RAB39B, LURAP1L, MYO10, NR3C1, PKDREJ, TMEM156, IFIT2, PDCD4,
RPL3L, ENG, UBE2E2, CYP4F12, PHF8, CHRNA10, SLC22A23, ZSWIM2, FAM241A, PCF11, ENKUR, H3C15, ADAMTS1, CDC42EP3, WNK4, PPP1R3F, TXNIP, IL21R, FBXL7, EDAR, ANKRD31, SLC23A3, SAXO2, PROZ, MAML3,
JAM2, MID1, ADAMTS4, CLDN9, NIBAN1, SPAAR, LEF1, TPD52L1, FSIP2, PCDH7, C2, FAM107B

Set: PMC4694849-oncotarget-06-25520-s002.xlsx-RRA-L Case RRA-H Ctrl 365 Up-Gene
Study: PMC4694849
